mitochondrial DNA depletion syndrome 17
Rattus norvegicus, Rat Genome Database disease ontology annotations

A mitochondrial DNA depletion syndrome characterized by childhood onset of encephalopathy, stroke-like episodes, lactic acidosis, hypocitrullinemia, and multiple mitochondrial oxidative phosphorylation deficiencies that has material basis in homozygous mutation in the MRM2 gene on chromosome 7p22.3. Phenotype is similar to MELAS syndrome.

Identifier: DOID:0070448
Synonyms: MRM2-related condition; MTDPS17
Parent terms: is a autosomal recessive disease; is a mitochondrial DNA depletion syndrome
Evidence codes: ISO sequence orthology

Genes annotated directly (1):
- Mrm2 (mitochondrial rRNA methyltransferase 2): ISO from OMIM; ISO from ClinVar PMID:25741868
